# MP_DECREASED_BROWN_FAT_CELL_SIZE

Organism: Mus musculus
Source: MSigDB 2026.2.Mm, Mammalian Phenotype Ontology

reduction in the size of fat cells from the thermogenic form of adipose tissue

Members (15):
Cmklr2, Ccdc92, Ncoa3, Cnot3, Adcy3, Pck1, Crhr2, Lncenc1, Clstn3, Cnot6l, Abhd6, Snrk, Sra1, Foxa3, Sertad2

Exact source: MP:0009136
